Pathway: Polythiazide Action Pathway
Species: Mus musculus
Database: PathWhiz, Enrichment Map gene sets
Identifier: PW000326
Note: members projected from human orthologs

Genes (27):
- Atp1a1 (ATPase, Na+/K+ transporting, alpha 1 polypeptide)
- Atp1a2 (ATPase, Na+/K+ transporting, alpha 2 polypeptide)
- Atp1a3 (ATPase, Na+/K+ transporting, alpha 3 polypeptide)
- Atp1b1 (ATPase, Na+/K+ transporting, beta 1 polypeptide)
- Atp1b2 (ATPase, Na+/K+ transporting, beta 2 polypeptide)
- Atp1b3 (ATPase, Na+/K+ transporting, beta 3 polypeptide)
- Clcnkb (chloride channel, voltage-sensitive Kb)
- Nr3c2 (nuclear receptor subfamily 3, group C, member 2)
- Scnn1a (sodium channel, nonvoltage-gated 1 alpha)
- Scnn1b (sodium channel, nonvoltage-gated 1 beta)
- Scnn1g (sodium channel, nonvoltage-gated 1 gamma)
- Slc12a1 (solute carrier family 12, member 1)
- Slc12a3 (solute carrier family 12, member 3)
- Slc12a6 (solute carrier family 12, member 6)
- Slc14a2 (solute carrier family 14 (urea transporter), member 2)
- Slc1a1 (solute carrier family 1 (neuronal/epithelial high affinity glutamate transporter, system Xag), member 1)
- Slc22a2 (solute carrier family 22 (organic cation transporter), member 2)
- Slc22a6 (solute carrier family 22 (organic anion transporter), member 6)
- Slc38a4 (solute carrier family 38, member 4)
- Slc3a1 (solute carrier family 3, member 1)
- Slc3a2 (solute carrier family 3 (activators of dibasic and neutral amino acid transport), member 2)
- Slc6a20a (solute carrier family 6 (neurotransmitter transporter), member 20A)
- Slc7a5 (solute carrier family 7 (cationic amino acid transporter, y+ system), member 5)
- Slc7a6 (solute carrier family 7 (cationic amino acid transporter, y+ system), member 6)
- Slc7a7 (solute carrier family 7 (cationic amino acid transporter, y+ system), member 7)
- Slc7a8 (solute carrier family 7 (cationic amino acid transporter, y+ system), member 8)
- Slc7a9 (solute carrier family 7 (cationic amino acid transporter, y+ system), member 9)
